Organism: Homo sapiens
Source: Gene Ontology annotations
Aspect: biological process
Evidence codes: IEA electronic annotation; IMP mutant phenotype

Genes annotated directly (2):
- OGDH (oxoglutarate dehydrogenase): involved in, IEA
- SALL1 (spalt like transcription factor 1): involved in, IMP PMID:18024993

GO term: olfactory bulb mitral cell layer development
The progression of the olfactory bulb mitral cell layer over time from its initial formation until its mature state. The mitral cell layer is composed of pyramidal neurons whose cell bodies are located between the granule cell layer and the plexiform layer.
Identifier: GO:0061034
Parent terms: is a animal gross anatomical part developmental process; part of olfactory bulb development
